# ectodermal cell differentiation

Organism: Bos taurus
Source: Gene Ontology annotations
Aspect: biological process
Evidence codes: IEA electronic annotation

The process in which relatively unspecialized cells acquire specialized structural and/or functional features of an ectodermal cell. Differentiation includes the processes involved in commitment of a cell to a specific fate.

Genes annotated directly (1):
- ITGAM (integrin subunit alpha M): involved in, IEA

Identifier: GO:0010668
Parent terms: is a cell differentiation; part of ectoderm development
